# cyclosporine

Organism: Homo sapiens
Source: Harmonizome dataset GAD Gene-Disease Associations
Set type: disease
Association: gene-disease associations curated from genetic association studies
Measurement: genetic association by data aggregation from genome-wide association and other genetic association studies

Genes (9):
- IL6 (interleukin 6)
- IL2 (interleukin 2)
- CYP3A7 (cytochrome P450 family 3 subfamily A member 7)
- ABCB1 (ATP binding cassette subfamily B member 1)
- CYP3A4 (cytochrome P450 family 3 subfamily A member 4)
- CYP3A5 (cytochrome P450 family 3 subfamily A member 5)
- IL4 (interleukin 4)
- TNF (tumor necrosis factor)
- TGFB1 (transforming growth factor beta 1)
